Organism: Rattus norvegicus
Source: Rat Genome Database disease ontology annotations
Evidence codes: ISO sequence orthology

Genes annotated directly (1):
- Pgk1: ISO from CTD; ISO from OMIM; ISO from ClinVar PMID:10809925

Disease: phosphoglycerate kinase 1 deficiency
A glucose metabolism disease characterized by impaired ability to break down glucose resulting in the variable presentation of hemolytic anemia, myopathy, and neurologic anomalies that has material basis in hemizygous or homozygous mutation in the PGK1 gene on chromosome Xq21.1.
Identifier: DOID:0111933
Synonyms: glycogenosis due to phosphoglycerate kinase 1 deficiency; glycogen storage disease due to phosphoglycerate kinase 1 deficiency; GSD due to phosphoglycerate kinase 1 deficiency; PGK1 deficiency; PGK deficiency; phosphoglycerate kinase 1 deficiency with levo-dopa-responsive parkinsonism
Parent terms: is a X-linked recessive disease; is a glucose metabolism disease
